Organism: Canis lupus familiaris
Source: miRDB v6.0
Method: targets predicted by MirTarget, scored from 50 to 100; a score above 80 is most likely real

Predicted targets, score 80 to 90 (44):
EDIL3, SLITRK4, ZBTB8A, TAX1BP1, METTL23, BDP1, HSF5, SMIM17, CCDC117, KICS2, SPPL3, KLHL25, WNK1, WASF1, KLHL32, SCAMP1, RESF1, KLHL1, MYCT1, OTUD7B, CTSO, CASP3, MAP3K1, TRDMT1, CARF,
RPE, HSPE1, LOC484559, SORT1, COL3A1, MBNL2, DNAJC6, QTRT2, ZFP36L2, MEST, MGAT4A, PPP3CA, RAB27B, ZNF367, PCGF6, CNOT6L, CRB1, IFT80, RBPJ

Predicted targets, score 90 to 100 (20):
NEFH, C21H11orf58, MBNL3, YIPF4, ACTRT1, DDX50, RIT1, TSHZ3, PTPN4, CHIC1, ZNF235, CYSLTR1, CCDC127, FCF1, SPRY2, TMED5, TRAK2, CH25H, LOC481834, TXNL4A

Transcript models since retired from RefSeq, score 80 or more (133):
XM_005636009, XM_014109820, XM_005615385, XM_005641639, XM_014112823, XM_005629425, XM_005615988, XM_005629109, XM_014119888, XM_014108340, XM_014111638, XM_014106959, XM_535463, XM_005628370, XM_014121426, XM_014117117, XM_014119231, XM_005627660, XM_014108332, XM_014119887, XM_014108325, XM_014107551, XM_014109883, XM_014115439, XM_005636996,
XM_014118994, XM_005625156, XM_014120885, XM_014112651, XM_014112832, XM_014112652, XM_014112820, XM_005641207, XM_005627659, XM_014116957, XM_014118162, XM_014107548, XM_014108938, XM_014108334, XM_014108342, XM_014118993, XM_014109760, XM_014116042, XM_005625154, XM_003433414, XM_014118161, XM_862810, XM_005617401, XM_014111359, XM_005636008,
XM_005636012, XM_541002, XM_005618898, XM_547162, XM_014115447, XM_005641642, XM_005641206, XM_014112822, XM_005636006, XM_014111637, XM_005627709, XM_014111639, XM_014109540, XM_014120872, XM_014114763, XM_005639041, XM_014108327, XM_014109818, XM_014118992, XM_005634653, XM_014108551, XM_014116492, XM_005636004, XM_014115424, XM_014115442,
XM_014108328, XM_005636011, XM_014107712, XM_014111356, XM_005628839, XM_014120907, XM_005622956, XM_014121992, XM_005636003, XM_005617402, XM_014113707, XM_014108335, XM_014118995, XM_003640247, XM_014108345, XM_005615987, XM_014107541, XM_014120923, XM_014111357, XM_005625155, XM_014108329, XM_014108331, XM_005639504, XM_003435590, XM_005636998,
XM_005641641, XM_014110414, XM_014111358, XM_014118164, XM_014115056, XM_014107547, XM_005628842, XM_003433561, XM_014108333, XM_014112821, XM_014108330, XM_014109819, XM_005618899, XM_851046, XM_005631906, XM_014111013, XM_014118165, XM_005637356, XM_014112653, XM_014108339, XM_005631742, XM_005641892, XM_014112650, XM_014108326, XM_005621640,
XM_014120940, XM_005636010, XM_539937, XM_005641204, XM_005628841, XM_014107544, XM_014109703, XM_005639913

microRNA: cfa-miR-8825
